# Cryopyrin-Associated Periodic Syndromes

Organism: Homo sapiens
Source: Enrichr library DisGeNET
Set type: genes associated with a disease
Resource: https://www.disgenet.org

Genes (20):
ATN1, CAPS, CASP1, IFNG, IL10, IL17A, IL18, IL1A, IL1B, IL1RN, IL6, KLK3, MEFV, MME, NLRC4, NLRP3, NOD2, PLCG2, SH2B2, TNF
